Organism: Drosophila melanogaster
Source: FlyBase gene groups

Members (8):
- Hel25E (Helicase at 25E)
- Hpr1 (Hpr1)
- Ref1 (RNA and export factor binding protein 1)
- tex (tex)
- tho2 (tho2)
- thoc5 (thoc5)
- thoc6 (thoc6)
- thoc7 (thoc7)

Gene group: Transcription export complex (TREX)
Identifier: FBgg0000603
